Organism: Homo sapiens
Source: MSigDB 2026.2.Hs, GO biological process

Members (609):
GAREM1, IL1B, NRG3, PRKCB, NKX3-1, ROBO1, ESM1, SPRY2, MTSS1, ARTN, MERTK, SOS1, GHRHR, DLL1, AKT1, MAP2K4, POLR1G, GRB10, STAT3, ITGB1, SH2B3, PTPRT, MAPKAP1, ERBB3, ANKS1A,
PIK3R1, ITGA1, EPHA5, RNF115, EFNA5, MSTN, KL, ITGB3, SORL1, PRKD2, EPHA4, CEACAM1, EFNB2, DGKQ, CHRD, NR1H4, SHC1, GAB1, XBP1, HCK, SPRY4, FGF18, PIK3CA, CBL, NRP2,
CDH3, PRKAA1, LRIT3, MIR1-1, APOD, IGFBP6, RALB, FGF17, MYOCD, DOK2, GRB7, IL1R1, FGF8, APC, GHRH, A1BG, GFRA2, CSH2, AQP5-AS1, HIF1AN, EPHA10, ERBB2, FOXO4, RAF1, ENPP1,
ROR2, ABL1, NGEF, MIR519D, NTF3, PHIP, HBEGF, GHRL, BDNF, MYO1C, LGMN, DDR1, BDKRB2, GP6, PDGFRB, SPRY3, PTK2, CTSD, PTGIR, BAIAP2, PLCE1, NRTN, KALRN, TGFA, FGFR3,
TMEM108, FGFR4, PLAU, EFNA3, ABL2, FGFRL1, SRC, ALKAL1, TRAT1, PRKCZ, HGF, GFRAL, CHURC1, ZGPAT, MAP2K1, TIE1, MUSK, CD63, SNX5, DAB2IP, MZB1, EPHB4, SH3TC2, PDGFC, DDIT4,
NRG1, EPHB2, ANGPT4, MVP, SOCS1, MIR133A1, BLVRB, PLCG1, PDE6H, FFAR3, CLASP2, FGF2, NEDD4, ZFYVE27, PTPRR, TSPAN32, PIGR, STAT5A, ROR1, FGF7, EFNA4, EMILIN1, RAB7A, FGF22, NRXN1,
MIR29C, GKAP1, SHCBP1, PHF14, IL12A, YES1, CNKSR1, PLCB1, PTPRG, TRIB3, CD7, OSBPL8, SORBS1, PTK6, SIK2, TSG101, PGF, SHISA2, PRICKLE1, EPHA3, JCAD, COL4A2, CASS4, GREM1, EPHB6,
GAB4, FYN, FBXW7-AS1, AHI1, GPLD1, FER, TRIM71, GFRA1, MIR15B, CADM4, MIR10B, LEPROT, DOCK3, WNT1, CILP, EGFR, RARRES2, CDK5R1, EPHB1, GRB2, AGT, BLK, CTNNB1, RET, KDR,
EFS, MST1R, INPPL1, PIK3CD, SH2B1, MAPK1, PRKCD, STAP1, AKT2, NOG, NPTN, EFNB3, MIR221, HHEX, ANTXR1, CUL5, SLC2A4, AGR2, PIK3C2A, CSF1R, PTPRE, IGFBP1, RALA, MAPKAPK3, SPRY1,
FBXW7, FOXO1, GDNF, CLEC14A, MIR199A1, OGT, SHC3, APOE, NRP1, DCN, NUS1, HIF1A, IGF2, FOXC2, PRLR, EPHA7, ZBTB7B, ZFAND2B, PDGFB, MIR424, MIR1271, MIR573, LYN, MIR296, NTRK3,
FOXC1, ADGRG1, SAMD10, RPS6KB1, MAPKAPK2, TRADD, RAC1, ANGPT2, EPHA1, SOCS5, ERRFI1, STAT5B, MIR10A, C2CD5, SACK1A, C1QTNF12, HAP1, NGF, SNX6, CEP57, RBX1, ARF4, SMOC2, MT3, SOCS4,
LCK, MIR16-1, NR2F2, NR4A3, APPL1, BRAF, STUB1, ARNT, SNCA, FLRT1, MIR146A, CD3E, PAK1, JAK3, VEGFC, DOK4, STAT6, VPS25, STXBP4, TEK, IGF1R, IL12B, ERBB4, VAV2, ZFYVE28,
GSK3A, PXN, CCDC88A, NDEL1, ABI1, GFRA4, TNS2, KIT, FGFBP3, SIPA1L1, PDK4, MMP9, MIR195, HSPB1, RAPGEF2, HRAS, GAB2, BMP2, HRG, VEGFA, SOCS7, MIR149, DSTYK, CSF2RA, PTPN2,
PTPN1, CYFIP1, CHN1, RBPJ, EGF, FGFR2, EFNA2, MACC1, RGS14, SLC39A14, CLNK, FLT3, VIL1, SACK1B, CSF1, LRP1, MIR503, SHC2, NEU3, RAB14, FLRT3, MTCL2, EFEMP1, HNF4A, NRG4,
SHKBP1, SOCS2, MAPK3, AXL, IGFBP2, INSR, WDR54, FUT7, MBD5, BCAR3, IL31RA, CRIM1, PDCD6, MIR29A, ADIPOQ, VEGFD, IGFBP5, PTPN11, ADRA2B, PSPN, MIR26A1, ARHGEF28, GRB14, AHSG, MMRN2,
TIAM1, LEP, APLN, SOS2, SULF1, PIP4K2B, EFNB1, GPC1, DOK5, PIP4K2A, MIR200C, DGKD, SH2D6, PIK3R3, CCBE1, SEMA6A, MVB12B, VWA2, PTPRJ, FGFR1, RELA, PDK2, NPR2, SLC27A4, PTPN18,
MAP2K5, PDGFRA, MMP2, SULF2, MIR103A1, EPHB3, ROS1, TYK2, SLC30A10, TBX2, FGF10, EPHA6, SOX9, GALNT3, BMP5, AKT1S1, ALK, DDR2, FGF21, UBASH3B, CAV2, MUC20, NCK2, NFATC4, CREB3L1,
ARHGEF7, MIR107, IGF1, IQGAP1, MMP14, NUCKS1, COL4A6, ADAM17, TYRO3, AFAP1L2, EPGN, GHR, RHBDF1, PDGFD, FRK, LOX, BLNK, IRS4, TSC2, CBLB, CDH13, MVB12A, FLT4, JAK2, PIK3CB,
NEDD9, MIR21, PILRB, PTK2B, CRK, PIP4K2C, FGF4, PDGFA, PDE6G, ANGPTL1, LCP2, ACP4, GIGYF1, NTRK1, SHOC2, AKT3, CYFIP2, FLRT2, NTF4, DUSP3, PROX1, UCN2, CUL7, PIK3R2, CNOT9,
PAK3, TMEM204, NRG2, CBLC, IGFBP4, NTRK2, OTX2, DNAI1, NCK1, CPNE3, CSH1, WASF1, ADAMTS12, RYK, VTN, PLAT, CASP3, MIR329-1, MET, RAPGEF1, EFNA1, ZDHHC17, FGF3, RHBDF2, JAK1,
THORLNC, FGF5, CD4, THBS1, GSK3B, EPN2, MIR342, RTN4, SLC31A1, SH2B2, FGF16, PTPN12, NPPA, MYOC, ANKS1B, BTC, IRS2, EPHA8, MPZL1, AGTR2, PDPK1, EIF2AK3, NHERF1, AREG, CHMP6,
VEGFB, FRS3, ADIPOR1, FIBP, SIRT1, GABPA, FASLG, MYORG, INSRR, AP3S1, BCAR1, SH3GL2, FGF20, RASA1, HIP1R, IFI6, FGF6, GIGYF2, SRMS, KANK1, FLT1, CSHL1, SAMD12, PDGFRL, PDE3B,
ERFE, GPRC5A, MAPK14, VAV1, HIP1, GH1, STMN1, MTOR, PID1, LTK, F3, ADRA2A, CD8B, NDRG4, FGR, RNF126, INS, HGS, IDE, IFT20, KIF16B, IGFBP3, FRS2, ADAMTS3, IRS1,
DOK1, FGF9, PRKCQ, PTPN3, HDAC6, EREG, GDF15, ADORA1, EPHA2, GFRA3, FGF23, FGF19, FGF1, GPER1, PAK2, SESN3, F7, REPS2, MIR1224, RHOQ, ADRA2C, MIR638, PLAUR, NUP62, TGFB1,
CD8A, ITGA5, ALKAL2, PRKD1, INPP5K, ANGPT1, GH2, FBXW8, SHC4

Set: GOBP_CELL_SURFACE_RECEPTOR_PROTEIN_TYROSINE_KINASE_SIGNALING_PATHWAY
cell surface receptor protein tyrosine kinase signaling pathway
Exact source: GO:0007169
